GCN2-mediated signaling
Caenorhabditis elegans, Gene Ontology annotations

A series of reactions in which a signal is passed on to downstream proteins within the cell via GCN2 (also known as EIF2AK4), an intracellular protein kinase that is activated by stress signals, such as amino acid starvation.

Identifier: GO:0140469
Synonyms: EIF2AK4-mediated signaling
Parent terms: is a integrated stress response signaling
Aspect: biological process
Evidence codes: IBA biological aspect of ancestor; IMP mutant phenotype

Genes annotated directly (2):
- gcn-2 (Eukaryotic translation initiation factor 2-alpha kinase gcn-2): involved in, IMP PMID:20733002; IMP (has input paraquat; has input eif-2A; has input eif-2A; happens during cellular response to stress) PMID:22719267; IMP PMID:23692540
- impt-1 (Protein IMPACT homolog): involved in, IBA
